GO term: dopaminechrome tautomerase activity
Species: Drosophila melanogaster
Database: Gene Ontology annotations
Description: Catalysis of the reaction: dopaminechrome = 5,6-dihydroxyindole.
Identifier: GO:0106417
Parent terms: is a intramolecular oxidoreductase activity, transposing C=C bonds
Aspect: molecular function
Evidence codes: IDA direct assay; IEA electronic annotation

Genes annotated directly (3):
- yellow-f2 (yellow-f2): enables, IDA PMID:12164780; IEA
- yellow-f (yellow-f): enables, IDA PMID:12164780; IDA PMID:34388859; IEA
- yellow-h (yellow-h): enables, IDA PMID:34388859; IEA
